Organism: Homo sapiens
Source: HGNC gene groups

Members (2):
- HEMK1 (HemK methyltransferase 1, mitochondrial release factors N(5)-glutamine)
- HEMK2

Gene group: Glutamine methyltransferases
Identifier: HGNC group 3369
Parent terms: subgroup of Protein methyltransferases
